Organism: Homo sapiens
Source: miEAA, NPInter mature

microRNAs (1):
hsa-miR-106a-3p

microRNA set: RP11-521C20.4
